# ZNF589 (zinc finger protein 589)

Organism: Homo sapiens
Source: ChEA3 tissue library, breast
Content: genes co-expressed with the factor in samples of this tissue

Co-expressed genes (300):
MYH7B RPL5P7 IQCC OR6D1P RP11-790I12.6 SLC32A1 HNRNPA1P2 SLC25A45 SHISA6 RP11-941H19.1 PNMA6A LYZL1 OR7E41P UGT1A2P A3GALT2 OR10AD1 CFAP144P2 TAAR6 RBAK-RBAKDN PRAMEF8 ATP6V0E1P2 RP11-405F3.2 OR10C1 TNRC18P3 FAM25EP
OR7E104P RPS3P7 RP11-173E2.1 KHDC1P1 RP11-97O12.3 RP11-419L9.1 RPSAP57 RP11-679I18.4 CRTC2 RP11-3L10.3 CTC-479C5.6 RP11-408E5.6 RP11-137P24.5 FBLL1 MTND4LP24 AC018717.2 MBD3L4 HNRNPA1P20 FAM181A ZNF861P OR8A2P OR4C1P XTBD1P2 FAM90A11 HDGFL1
IHH RBM22P6 MTCO1P35 U40455.1 LONRF2P2 RP11-49K24.5 OR5AU1 HES3 OR7E66P GSX2 PROP1 CEACAMP6 OR5P3 UCN3 PSMC1P4 KIF5A AC023908.1 HNRNPA1P35 GPX5 RP11-693J15.3 OR6C1 GDF6 PITX2 IGKV1OR9-2 MAGEB18
RP11-710E1.1 RP1-292L20.2 BHLHA9 GSTA10P RP4-631H13.5 ZNHIT1P1 PPP1R14D MBD3L3 RP11-18B16.1 MLNR HNRNPA3P7 NACAP7 ZIC3 HNRNPA1P51 OR10R3P MTND1P28 CRIPTOP5 PRSS3P3 AC007394.3 SPATA31A3 TRBV12-3 OR4C49P AE000658.25 RP11-851M3.1 GNB3
OR1N2 XXBAC-B33L19.15 INO80B VDR TUBB8P4 OR8A3P ADAM20P3 NUTF2P8 RP3-465N24.5 ST8SIA3 CH17-184J24.1 OR2L5 HHATL PRAMEF6 SMPD4P2 RP11-64K12.1 OR7E83P RP11-107G24.3 RPL12P10 GIT2 NXF3 SPATA31A1 RP11-812D23.1 TPO OR56A3
CDK7P1 MTND2P14 HNRNPA1P4 RP11-53I6.1 FAM90A26 RP11-10G12.2 HNRNPLP1 OR4A1P TGIF2P1 CYP11B1 OR5M2P OR6E1P TRIM62 SLC6A13 RP11-19N8.2 SYNDIG1 CTRB1 RP11-22C11.1 MRGPRE FKBP4P6 RP11-5A11.1 NPHS1 TEKT2 GUSBP4 ATP2A3
IGKV1OR-2 RP11-565J7.1 PPIAP33 PRAMEF22 RP11-288K12.1 EID2B DUS2 RP11-158I3.1 CTD-2224J9.8 HLA-H OR8B9P GAPDHP26 THAP12P9 ARK2C MIA-RAB4B SPCS2P3 IFNA7 KRT8P43 RP11-500M8.6 OR52M1 HOXA2 AC011406.2 CTB-88F18.2 CACNG2 SIAH1
GPR31 RP11-163O19.8 LIN9 SYNDIG1L CRNN TRBV7-9 DNM1P31 RP1-47A17.1 UBOX5 LRFN2 MUS81 C1QTNF2 TLR12P RP3-499B10.3 RP11-89K11.1 STAR AKR1C6P RP11-411B10.8 HIGD1B RP11-568J23.1 RPRML GAREM2 ADORA3 USP17L13 MSANTD2P1
PRAMEF27 RP11-809N15.3 AC006483.5 AP000361.2 GTPBP1 SDR9C7 SSTR3 CACNG7 SPEG RP11-388K12.3 SPMIP3 U82695.5 C8G RPSAP14 PRAMEF18 RP11-140L24.3 RPSAP2 AQP6 RNASE9 RP11-346I3.2 SNX6P1 PRAMEF5 TMEM178A GRK5 TMEM222
SUMO2P14 AC004159.1 GGTLC2 NOXRED1 TUBBP1 BNIP3P39 KRT32 C6orf47 GZMH DNAAF1 RPL32P3 AZU1 RP5-994D16.12 ALKBH6 FAM32BP RP11-403I13.4 ATXN7L3 FTLP1 SLC45A4 KLHL10 BEST1 SNAP91 MTND4P5 ZXDA RP11-101E19.7
FGF17 B3GAT2 SNAP23P1 MESP2 PSMD4P1 RP11-64C12.3 IGHV1OR21-1 TSLIG2 GLS2 AP000357.4 PPP1R17 BACH2 HOXA9 ZNF750 CTD-2102P23.1 POMZP3 RP11-526D8.7 PSPN DCAF12L2 RP11-1H8.4 IGKV3D-31 TUBBP9 MTND5P15 OR7C1 TAC4
GALNT8 RPL5P33 RP11-69H7.2 ACTR3BP4 KLHL32 PRAMEF25 CXCR6 RP11-22N12.2 SCGB2B2 HNRNPA1P70 ACTR3BP3 FAM221B NXNL1 AC023491.2 NHERF4 AC010886.2 GUSBP12 ZNF570 DNM1P30 WDR93 RPL9P25 RP11-289K10.1 PAX4 RP11-190C22.1 CH507-154B10.3
